Organism: Mus musculus
Source: Enrichr library MGI Mammalian Phenotype Level 4 2024
Set type: genes associated with a phenotype
Resource: http://www.informatics.jax.org/

Genes (24):
- Ang (angiogenin, ribonuclease, RNase A family, 5)
- Spp1 (secreted phosphoprotein 1)
- Xpo7 (exportin 7)
- Pclaf (PCNA clamp associated factor)
- Spi1 (Spi-1 proto-oncogene)
- C8b (complement component 8, beta polypeptide)
- Gata1 (GATA binding protein 1)
- Fancc (Fanconi anemia, complementation group C)
- Kcnn4 (potassium intermediate/small conductance calcium-activated channel, subfamily N, member 4)
- Anxa2 (annexin A2)
- Dusp16 (dual specificity phosphatase 16)
- Nfe2 (nuclear factor, erythroid derived 2)
- Faap20 (Fanconi anemia core complex associated protein 20)
- Matk (megakaryocyte-associated tyrosine kinase)
- Jak2 (Janus kinase 2)
- Cxcl12 (C-X-C motif chemokine ligand 12)
- Ifngr1 (interferon gamma receptor 1)
- Hprt1 (hypoxanthine phosphoribosyltransferase 1)
- Trp53 (transformation related protein 53)
- Dkc1 (dyskeratosis congenita 1, dyskerin)
- Mdm2 (MDM2 proto-oncogene)
- Rad50 (RAD50 double strand break repair protein)
- Cebpa (CCAAT/enhancer binding protein alpha)
- Arid1a (AT-rich interaction domain 1A)

Set: Abnormal Hematopoietic System Physiology MP:0001545
